dengue hemorrhagic fever
Homo sapiens, Harmonizome dataset GAD Gene-Disease Associations

A dengue disease that occurs when a person experiences a second infection with a heterologous Dengue virus serotype, which is transmitted_by Aedes mosquito bite. The infection has_symptom hemorrhagic lesions of the skin, has_symptom thrombocytopenia, has_symptom reduction in the fluid part of the blood, and has_symptom high fever. (Human Disease Ontology, DOID_12206)

Set type: disease
Association: gene-disease associations curated from genetic association studies
Measurement: genetic association by data aggregation from genome-wide association and other genetic association studies

Genes (14):
PLCE1, TAP1, JAK1, VDR, IL10, TNF, IL6, RBFOX1, TAP2, HLA-DRB1, IFNG, MICB, ITGB3, TGFB1
